# Extrapulmonary tuberculosis

Organism: Homo sapiens
Source: Human Phenotype Ontology gene annotations

A type of tubercular infection located outside of the lung, which is the most common location of tuberculosis. There are two types of clinical manifestation of tuberculosis (TB) are pulmonary TB (PTB) and extrapulmonary TB (EPTB). The former is most common. EPTB refers to TB involving organs other than the lungs (e.g., pleura, lymph nodes, abdomen, genitourinary tract, skin, joints and bones, or meninges). A patient with both pulmonary and EPTB is classified as a case of PTB.

Genes with this phenotype in their diseases (2):
- PDCD1 (programmed cell death 1): autoimmune disease with susceptibility to mycobacterium tuberculosis (OMIM:621004, 1/1)
- ZNFX1 (zinc finger NFX1-type containing 1): immunodeficiency 91 and hyperinflammation (OMIM:619644, 2/4)

Identifier: HP:0032271
Synonyms: Extrapulmonary TB
Parent terms: is a Opportunistic bacterial infection
